Organism: Homo sapiens
Source: ChEA3, Enrichr query co-occurrence library
Content: the 300 genes that most often appear with the factor in gene lists submitted for enrichment analysis

Co-occurring genes (299):
SMIM29, EGR1, HOOK2, BHLHE40, NCOA3, NEURL1, GDF15, TXNIP, LRIG1, DDIT4, PKN1, GADD45B, GC, PXDN, HCFC1R1, HHAT, SERTAD1, ENO2, JUN, GNPDA1, FOS, BMF, JUP, ADM, PGAP3,
VSIG2, ITM2C, PDPK1, JUNB, PPP1R15A, FGFR1, NDRG1, MRPL41, CCNG2, HSPB1, ATF3, HMOX1, TP53INP1, CLIP3, HSPA1A, H2BC21, SPSB2, SIX5, PIGU, MELTF, WDR62, FANCA, MXD4, MRPS12, HS1BP3,
PTP4A3, PRKCSH, ORAI3, H1-2, JUND, ZNF467, PLEC, DDR2, MRTFA, TRAPPC6A, GSN, CTSD, CITED2, NCKAP5L, MAFB, YPEL3, HYAL1, AURKB, NEAT1, SGSH, CHD6, CD82, DNPEP, RHOB, RALGDS,
KLHL24, BBC3, SQSTM1, NAPSA, CSTB, GAA, MED16, PGF, CELSR1, PPDPF, CACNA1A, POLR1G, LFNG, UAP1L1, ID1, GAPDH, KLF4, YPEL1, RRAS, COL18A1, SREBF1, SLC18A1, FADS1, VASN, VEGFA,
HSD17B14, FN1, PRNP, TUBB3, SLC16A3, BCL6, DDAH2, HES6, TRIB3, RTN2, RASSF7, FBXO32, RGS2, LOXL2, BCL3, ALDOA, ABCD1, PMAIP1, PNRC1, DDOST, MLF2, LRFN3, SLC67A1, B3GNT2, ID2,
CDKN1C, SESN3, GRN, WDR81, SCAND1, IRF7, DPYSL2, NR1D1, GATD3, PLPPR3, SLC2A1, GADD45A, RAB3A, SNTA1, MEGF6, POPDC1, FZD2, H2AC6, LGALS1, PMEPA1, EGFL7, NR5A1, FZD9, ARHGAP33, PDLIM7,
SRCAP, NR4A1, OSGIN1, EEIG1, MARCKSL1, VPS37D, ANKRD37, FOXO3, OSER1, NFIL3, HSPA1B, DUSP5, VEGFB, LZTS2, ADAMTSL4, MKNK2, UPP1, IRF1, TTLL1, FTH1, NOTCH1, ID3, ABTB1, EPHB3, CCDC85B,
BORCS6, ZNF581, ULK1, SGK3, MDK, CPTP, GPR146, PLD3, MT2A, MICAL1, SLC1A4, ZFTRAF1, ABCA7, CXXC5, CDKN1A, COL5A1, LMNA, RAP1GAP, ERRFI1, CPAMD8, CTXN1, PCBP4, DDIT3, BNIP3L, NATD1,
KDM4B, IER5L, EFNA3, GNB2, CRIP2, CEMIP2, PFKFB3, PDE4DIP, MYO9B, FLNA, HEXIM2, KLF5, MPND, KLF9, CREBRF, BCL2L1, BAIAP2, PLXNB2, ARID5A, FZD7, CHPF, KMT5C, CAPN5, AMDHD2, DGKZ,
THBS1, NFIA, RRAGD, PAK4, IRF2BP1, EPOR, PML, PLEKHH3, NFKBIA, KLF10, CACFD1, SEMA6C, RHBDD2, FSCN1, BCAT2, ABHD8, LDLR, COL1A1, JDP2, VASH1, ZCCHC24, RPS6KA2, FKBP5, CTDSP2, MMP15,
KDM6B, POLR1B, BAX, PALM, BCL11A, RNASE12, FASN, ZFP36L1, SOX4, TM7SF2, SLC43A2, SERPINB8, INSIG1, CEBPA, SIGIRR, HRAS, TNFSF12, FAM117A, MYC, MAPK8IP2, MXI1, RTL8C, TP53INP2, RASD1, BTG2,
COLEC11, ABTB2, MTHFR, ZFP36, TSPAN4, FXYD6, KCTD11, CKB, TUBA1A, ROGDI, ZNF703, GPNMB, PIM3, HOOK1, KRCC1, PRR12, LIN7B, BNIP3, NR2F6, PIP5K1C, ZBTB4, GADD45G, SIPA1, NFATC4

Transcription factor: THAP8 (THAP domain containing 8)
